PD233827
Homo sapiens, Probes & Drugs

Targets (9):
- RAB9A (RAB9A, member RAS oncogene family): biochemical pActivity 6.5
- KDM4E (lysine demethylase 4E): biochemical pActivity 5.4
- PHKA2 (phosphorylase kinase regulatory subunit alpha 2): biochemical pActivity 4.85
- GLA (galactosidase alpha): biochemical pActivity 4.45
- M1AAP: biochemical pActivity 4.67
- MAPT (microtubule associated protein tau): biochemical pActivity 4.78
- NPC1 (NPC intracellular cholesterol transporter 1): biochemical pActivity 6.35
- GAA (alpha glucosidase): biochemical pActivity 4.45
- RORC (RAR related orphan receptor C): biochemical pActivity 5.35
